H3K27me3 Duodenum Smooth Muscle
Homo sapiens, Enrichr library Epigenomics Roadmap HM ChIP-seq

Set type: genes marked by a histone modification in a cell type, from ChIP-seq
Resource: http://www.roadmapepigenomics.org/

Genes (887):
AADACL3, ABCA4, ABCG4, ABHD12B, ABLIM2, ACADL, ACHE, ACOT12, ACSL6, ACTL6B, ACVR1C, ACVRL1, ADAM8, ADAMTS16, ADAMTS19, ADAMTS2, ADAMTS7, ADCY4, ADORA2B, ADRA1D, AEBP1, AGTR1, AJAP1, AK5, AKAP12,
ALDH1A3, ALX1, AMPH, ANGPT4, ANKRD1, ANKRD45, ANPEP, APOE, ARHGAP20, ARHGEF16, ARHGEF4, ARSJ, ART1, ARX, ASAP1, ASPHD1, ASPNAT, ASXL3, ATP8A2, ATP8B2, ATRNL1, B3GAT1, B3GAT2, B4GALNT2, BAALC,
BAIAP3, BARHL1, BARX2, BASP1, BATF, BDKRB2, BEND6, BEST2, BHLHE41, BHMT2, BNC1, BNIP3, BOLL, BRSK2, BSPH1, BTG4, C1QL1, C1QL3, C1QTNF1, C2CD4C, CA8, CACNA1D, CACNA2D2, CACNA2D3, CACNB4,
CADM1, CADPS2, CALB1, CALCA, CALY, CAMSAP3, CARD11, CASKIN1, CAV1, CBLN4, CCBE1, CCDC166, CCDC63, CCDC80, CCDC85A, CCKBR, CCNA1, CCNJL, CCR5, CD34, CD3E, CDA, CDC27, CDC42EP1, CDCP1,
CDH15, CDH2, CDH20, CDO1, CEACAM21, CELSR3, CERKL, CERS1, CERS3, CFAP144, CFAP144P1, CGREF1, CHDH, CHMP4C, CHRD, CHRM2, CHRM4, CHRNA4, CHRNB2, CHRNB4, CIZ1, CLDN1, CLDN18, CLDN3, CLDN5,
CLDN6, CLEC14A, CLIC3, CLSTN3, CLVS1, CMKLR1, CMTM2, CMTM8, CNIH3, CNN3, CNTN1, CNTN4, CNTN5, COBL, COL14A1, COL16A1, COL24A1, COL6A5, COL7A1, COL9A2, COX6B2, CPLX3, CPNE9, CPT1C, CPVL,
CRABP1, CRB3, CRIP2, CRIPTO, CRIPTO3, CRLF1, CRMP1, CRYAB, CST6, CTNNA2, CTTN, CXCL16, CXCR1, CYP2J2, CYP2S1, CYTH4, CYTL1, DAAM2, DACT3, DAGLA, DBX2, DCC, DCLK1, DDIT4L, DGKI,
DGKK, DGKZ, DIO3OS, DKK1, DKK2, DLEU7, DLGAP4, DLL4, DMBT1, DMGDH, DMRTA1, DNAH10, DNAH11, DNAH8, DNAJC22, DNASE1L2, DNM3, DOC2A, DOC2GP, DOCK8, DOK6, DPP4, DPYSL3, DRC11, DRD5,
DTX1, DYDC1, DYDC2, DYNC1I1, DYSF, EBF4, EBI3, EDARADD, EDIL3, EDNRA, EFNA1, EFNA3, EGFL6, EGFL7, ELOVL7, EMILIN3, EML2, ENO2, ENO4, ENPP5, ENTPD3, EOMES, EPB41L4B, EPHA3, EPHA4,
EPHX4, EPS8L1, ERBB4, ERN2, ESRRG, ETS1, ETV4, ETV5, EXOC3L2, EYA1, EYA4, F11, F13A1, F2R, F2RL1, F3, FA2H, FAM110D, FAM131B, FAM171A2, FAM174B, FAM181B, FAM184B, FAM47E, FAM47E-STBD1,
FAT1, FAT2, FAT4, FBLIM1, FBLN2, FBXL16, FBXO41, FERMT2, FGF4, FGFR1, FGFR4, FIGLA, FLRT2, FN1, FOXA3, FOXB1, FOXB2, FOXE3, FOXI2, FOXL2, FRAS1, FRMD5, FSIP2, FSTL1, FUT9,
FXYD6, FXYD6P3, FYN, FZD10, GABBR2, GABRA1, GALNT3, GALNT9, GALNTL6, GATA6, GCKR, GCM2, GDF1, GDF10, GDF7, GFPT2, GFRA3, GFRA4, GIPC2, GJB2, GJB6, GKN1, GLB1L2, GLB1L3, GLDN,
GLIS1, GLYCAM1, GNG11, GNG13, GNGT2, GPC1, GPR150, GPR158, GPR162, GPR26, GPR31, GPR39, GPR50, GPRC5A, GPRC5C, GREB1L, GREM1, GRIA4, GRID2, GRIK1, GRIK2, GRIN1, GRIN2D, GRM3, GRM7,
GUCY1B2, HAP1, HAPLN1, HAPLN3, HAS3, HCRTR1, HDAC9, HECW2, HEYL, HLF, HOTAIRM1, HOXA1, HPCAL4, HR, HS3ST1, HS3ST2, HS3ST3B1, HTR1B, ICAM1, IFITM5, IGFBP3, IKZF3, IL12RB2, IL13, IL17A,
IL17RB, IL38, INSM1, IRAK3, ITGA4, ITGA6, ITGA8, ITGB4, ITGB8, JAG2, JAM2, KCNA4, KCNB2, KCNG1, KCNG3, KCNG4, KCNH2, KCNH4, KCNH7, KCNIP4, KCNJ4, KCNJ8, KCNK10, KCNK13, KCNK3,
KCNK5, KCNMA1, KCNMB4, KCNN2, KCNQ5, KCNS2, KCNV1, KCTD1, KCTD8, KDR, KHDRBS2, KHDRBS3, KIF17, KIF7, KIRREL2, KISS1, KISS1R, KL, KLF5, KLHDC7B, KLHL35, KLK1, KLK7, KLK9, KLRG2,
KREMEN2, KRT78, KRTAP1-1, KRTAP1-3, KRTAP1-4, KRTAP1-5, KRTAP10-1, KRTAP10-10, KRTAP10-11, KRTAP10-12, KRTAP10-2, KRTAP10-3, KRTAP10-4, KRTAP10-5, KRTAP10-6, KRTAP10-8, KRTAP10-9, KRTAP2-1, KRTAP2-2, KRTAP2-3, KRTAP2-4, KRTAP5-10, KRTAP5-2, KRTAP5-5, KRTAP5-7,
KRTAP9-2, KRTAP9-3, KRTAP9-4, KRTAP9-6, KRTAP9-7, KRTAP9-8, KRTAP9-9, KRTCAP2, KRTDAP, KSR2, KY, L1TD1, L3MBTL1, LAD1, LAMA5, LAPTM5, LARP6, LECT2, LEP, LGI1, LGI3, LHX9, LIF, LIN7A, LINGO3,
LMOD1, LOXHD1, LOXL1, LRFN5, LRP2, LRRC10B, LRRC14B, LRRC15, LRRC3B, LRRC8E, LRRN2, LRRN4, MAFB, MAK, MAP2, MAST4, MATK, MC5R, MCF2L, MCHR1, MCOLN2, MCTP1, MDGA2, MEGF6, MEOX2,
MESP1, MET, METTL21C, MFSD6L, MGAT3, MICAL3, MIP, MIR190B, MIR346, MIR34B, MIR34C, MIR379, MKLN1, MME, MMP16, MMP2, MMP24, MNX1, MOCOS, MOXD1, MPPED2, MRGPRG, MRGPRX2, MRGPRX3, MRGPRX4,
MS4A15, MS4A7, MSRB3, MT1X, MT2A, MTNR1B, MYBL2, MYCN, MYF5, MYO1B, MYOCD, N4BP3, NALCN, NANOS2, NCAM2, NCAN, NCS1, NDNF, NECAB1, NES, NETO1, NFASC, NFATC2, NFE2, NGB,
NID1, NID2, NINJ2, NKAIN2, NKAIN3, NKD2, NKX6-2, NLGN1, NMBR, NMU, NODAL, NOS1AP, NPFFR2, NPNT, NPR1, NPR3, NPW, NPY, NPY2R, NRG1, NRP2, NRXN1, NSUN7, NTM, NTN3,
NXPH1, OCA2, OLFM2, OLIG3, OPALIN, OPRK1, OR1F1, OR1F2P, OR2W1, OR51D1, OR52L1, OR52L2P, OR6S1, OTOP1, OVOL1, OXR1, PALM3, PAPLN, PAQR5, PARVA, PAX4, PAX6, PCDH10, PCDH17, PCDH7,
PCDH8, PCDHAC2, PCDHB1, PCDHGB4, PCDHGC4, PCP4L1, PDE3A, PDGFB, PDGFRA, PENK, PERP, PHLDA2, PIK3CD, PIK3R3, PKDCC, PLA2G2F, PLA2R1, PLAC9, PLCD1, PLCL1, PLEKHA7, PLEKHD1, PLEKHG1, PLLP, PLXNC1,
PLXND1, PNMT, PODN, PODXL2, POPDC1, POPDC3, POU3F2, POU3F4, POU6F2, PPM1N, PPP1R14C, PPP1R1A, PPP4R4, PREX2, PRIMA1, PRKCB, PRKG1, PROK1, PRRX2, PRSS1, PRSS2, PRSS3, PRSS33, PRSS3P2, PRSS50,
PTCHD1, PTGER3, PTGIS, PTK7, PTPRD, PTPRU, RAD51AP2, RADIL, RAMP2, RASGEF1C, RASL10A, RASL11B, RASSF5, RASSF8, RBFOX1, RBM24, RBP1, RBPMS2, RD3, RELN, REM1, RFX6, RGL3, RGMA, RGMB,
RGS22, RGS4, RHBDF1, RHBDL3, RHBG, RIPK4, RNF207, RNF212, RNF222, ROBO2, ROR2, RPRML, RPS6KA2, RRAD, RSPO1, RSPO2, RSPO3, RSPO4, RTBDN, RTKN, RTN2, RTN4RL2, RUNDC3A, RYR1, SAA4,
SACK1B, SACS, SALL1, SALL4, SATB2, SCD, SCGB1C1, SCGB1C2, SCIN, SCN8A, SCUBE2, SDC1, SEC14L5, SEMA5B, SEMA6D, SERINC2, SERPINE2, SERPING1, SEZ6L2, SFRP5, SGCZ, SGIP1, SGPP2, SH3BP4, SH3RF2,
SHANK3, SHISA4, SHROOM3, SIAH3, SIGIRR, SIGLEC14, SIGLEC5, SIX2, SLAMF9, SLC15A1, SLC16A10, SLC16A11, SLC22A16, SLC22A3, SLC22A7, SLC24A4, SLC24A5, SLC26A4, SLC27A2, SLC2A14, SLC2A2, SLC2A3, SLC30A3, SLC34A2, SLC35D3,
SLC38A1, SLC38A3, SLC38A4, SLC46A2, SLC47A1, SLC47A2, SLC4A10, SLC5A1, SLC5A4, SLC5A5, SLC7A10, SLC7A2, SLC9A4, SLCO2A1, SLFN11, SLFN13, SLIT2, SLIT3, SLITRK5, SMAD9, SMO, SNAI2, SNAP91, SNCA, SNTG1,
SNX16, SNX22, SNX25, SNX31, SORCS1, SORCS2, SORCS3, SORL1, SOX11, SOX13, SPDYE4, SPECC1, SPINT1, SPOCK1, SPRED3, SPRR2A, SPRR2B, SPRR2D, SPRR2E, SPRR2F, SPRR2G, SRD5A2, SRRM3, SRY, SSTR2,
ST14, ST8SIA1, ST8SIA2, ST8SIA4, ST8SIA6, STAC, STC1, STK33, STMN2, STMN3, STX2, STXBP2, STXBP6, SV2A, SYNE1, SYNGR3, SYNPR, SYT1, SYT6, TAAR8, TAGAP, TBX3, TBXA2R, TCEA3, TET1,
TF, TFAP2E, TFCP2L1, TFPI2, TGFB2, THBS2, THRB, TIMP3, TIMP4, TLL2, TM6SF1, TMCC2, TMEFF2, TMEM108, TMEM130, TMEM132A, TMEM145, TMEM158, TMEM196, TMEM200B, TMEM215, TMEM26, TMEM45B, TMEM74, TMEM98,
TMTC1, TNFRSF18, TNFSF14, TPBG, TRH, TRIM46, TRIM67, TRNP1, TRPC6, TRPM2, TRPM3, TSLP, TSPAN11, TSPAN13, TSPAN33, TTC34, TTC39A, TTLL10, TTLL6, TTPA, TTYH1, TUBA8, TUBB3, TUBB4A, TWIST2,
UCN, UNC13A, UNC45B, UNC5C, UNC5D, UST, VANGL2, VASH1, VEGFC, VEPH1, VSTM2A, VWA1, VWA2, VWC2, WASF3, WFDC10A, WFDC10B, WFDC9, WIF1, WNK2, WNT3, WNT4, WNT7A, WSCD2, WWC2,
XKR7, ZBTB16, ZDHHC22, ZFPM2, ZFYVE28, ZG16B, ZIC5, ZMYND15, ZNF365, ZNF804A, ZNF880, ZYG11A
